GO term: growth plate cartilage chondrocyte growth
Species: Rattus norvegicus
Database: Gene Ontology annotations
Description: The growth of a growth plate cartilage chondrocyte, where growth contributes to the progression of the chondrocyte over time from one condition to another.
Identifier: GO:0003430
Synonyms: growth plate cartilage chondrocyte hypertrophy
Parent terms: is a chondrocyte hypertrophy; is a developmental growth involved in morphogenesis; part of growth plate cartilage chondrocyte development
Aspect: biological process
Evidence codes: IEA electronic annotation; ISO sequence orthology; ISS sequence or structural similarity

Genes annotated directly (6):
- Cst5 (cystatin D): involved in, ISO
- Ctdspl2 (CTD small phosphatase like 2): involved in, ISS; ISO
- Ext1 (exostosin glycosyltransferase 1): acts upstream of or within, ISO
- Rarg (retinoic acid receptor, gamma): involved in, ISO
- Sox9 (SRY-box transcription factor 9): involved in, ISS; IEA; ISO
- Tgfbr2 (transforming growth factor, beta receptor 2): acts upstream of or within, ISO
